# ureteric bud development (GO:0001657)

Organism: Rattus norvegicus
Source: miEAA, GO Annotations indirect mature

microRNAs (13):
rno-let-7d-5p, rno-miR-1-3p, rno-miR-10b-5p, rno-miR-124-3p, rno-miR-134-5p, rno-miR-15b-5p, rno-miR-16-5p, rno-miR-206-3p, rno-miR-21-5p, rno-miR-214-3p, rno-miR-30b-5p, rno-miR-34a-5p, rno-miR-376b-5p
